# diphthine methylesterase activity

Organism: Gallus gallus
Source: Gene Ontology annotations
Aspect: molecular function
Evidence codes: IEA electronic annotation

Catalysis of the reaction: diphthine methyl ester + H2O = diphthine + H+ + methanol.

Genes annotated directly (1):
- DPH7 (diphthamide biosynthesis 7): enables, IEA

Identifier: GO:0061685
Parent terms: is a carboxylic ester hydrolase activity
